Organism: Caenorhabditis elegans
Source: Alliance of Genome Resources disease annotations
Evidence codes: IEA electronic annotation

Associated genes (1):
- wdr-4 (tRNA (guanine-N(7)-)-methyltransferase non-catalytic subunit): implicated via orthology, IEA based on WDR4 (Hsa)

Disease: Galloway-Mowat syndrome 6
A Galloway-Mowat syndrome that has material basis in homozygous or compound heterozygous mutation in the WDR4 gene on chromosome 21q22.
Identifier: DOID:0061289
Synonyms: GAMOS6
Parent terms: is a autosomal recessive disease; is a Galloway-Mowat syndrome
